# transposable element silencing by mRNA destabilization

Organism: Bos taurus
Source: Gene Ontology annotations
Aspect: biological process
Evidence codes: IEA electronic annotation; ISS sequence or structural similarity

A transposable element silencing mechanism in which mRNAs transcribed from transposons are targeted for degradation.

Genes annotated directly (3):
- MOV10 (Mov10 RNA helicase): involved in, ISS
- PIWIL2 (piwi like RNA-mediated gene silencing 2): involved in, IEA
- TUT4 (terminal uridylyl transferase 4): involved in, IEA

Identifier: GO:0141008
Synonyms: post-transcriptional retrotransposon silencing
Parent terms: is a transposable element silencing; is a mRNA destabilization
